Curated Gene Ontology annotations of one organism
Evidence codes: ISS sequence or structural similarity

mitochondrial inner membrane (cellular component, GO:0005743)
- MT-CYB (Cytochrome b): located in, ISS

Organism: Marmota baibacina
